Organism: Caenorhabditis elegans
Source: Alliance of Genome Resources disease annotations
Evidence codes: IEA electronic annotation

Associated genes (1):
- rpc-1 (DNA-directed RNA polymerase subunit): implicated via orthology, IEA based on POLR3A (Hsa), Polr3a (Mmu), RPO31 (Sce)

Disease: hypomyelinating leukodystrophy 7
A hypomyelinating leukodystrophy characterized by autosomal recessive inheritance of hildhood onset of progressive motor decline manifest as spasticity, ataxia, tremor, and cerebellar signs, as well as mild cognitive regression that has material basis in homozygous or compound heterozygous mutation in the POLR3A gene on chromosome 10q22.
Identifier: DOID:0060794
Synonyms: 4H leukodystrophy 1; 4H syndrome; ADDH; ataxia, delayed dentition, and hypomyelination; ataxia-delayed dentition-hypomyelination syndrome; odontoleukodystrophy; dentoleukoencephalopathy
Parent terms: is a autosomal recessive disease; is a hypomyelinating leukodystrophy; is a anodontia; is a hypogonadism; is a Ataxia
